Organism: Escherichia coli K-12
Source: Gene Ontology annotations
Aspect: molecular function
Evidence codes: IBA biological aspect of ancestor; IDA direct assay; IEA electronic annotation

Genes annotated directly (1):
- kdsB: enables, IDA PMID:2989246; IEA; IBA

GO term: 3-deoxy-manno-octulosonate cytidylyltransferase activity
Catalysis of the reaction: CTP + 3-deoxy-D-manno-octulosonate = diphosphate + CMP-3-deoxy-D-manno-octulosonate.
Identifier: GO:0008690
Synonyms: CTP:3-deoxy-manno-octulosonate cytidylyltransferase activity
Parent terms: is a cytidylyltransferase activity
